Organism: Homo sapiens
Source: ChEA3 tissue library, breast
Content: genes co-expressed with the factor in samples of this tissue

Co-expressed genes (300):
WARS1, TAP1, GBP1, LGALS4, IRF1, TRIM31, ETV7, KRT20, TM4SF4, SFTA2, LAP3, NTSR1, CXCL11, IFI35, NMUR2, PSMB9, IFIH1, XXBAC-BPG170G13.31, PARP14, DTX3L, TAP2, UBE2L6, OAS1, ITPKA, OAS3,
PARP9, IL22RA1, STAT1, CMPK2, RIGI, OAS2, GBP4, LGALS17A, IFIT1, NUB1, HNF4G, IFIT3, CXCL10, PLSCR1, IFIT2, ANXA10, GCNT3, EPSTI1, TRIM15, IFITM1, ZNFX1, HELZ2, APOL1, APOL2, NMI,
IFIT5, MYRF, SAMD9, PSMB10, USP18, ACKR4, HOXB9, IDO1, OASL, IFI44, SP110, EFNA2, CALML4, LAMP3, HERC6, GBP3, MX1, DDX60, IFNB1, PLAAT4, DHX58, TRANK1, FUT4, IFITM3, XXBAC-BPG181B23.6,
ISG20, IFNL3, MUC13, TRIM21, ADAP1, RTP4, TRIM69, IFNL1, RBCK1, EPS8L3, HKDC1, IFI6, IFNL2, S100P, SLC15A3, DDX60L, MYRFL, POF1B, SECTM1, ICAM1, OPTN, SAMD9L, PTGES3P1, SAMHD1, RSAD2,
TSPAN8, PSMB8, GBP5, IFI44L, SLC25A22, CHAC1, CFB, PSME2, HCG4P5, TRIM14, CLRN3, H1-0, TDRD7, SPINK1, TRIM25, HLA-E, GUCA2A, ELOVL3, HLA-C, TMEM62, GBP2, SNTB1, HERC5, UBD, EREG,
HLA-F, PML, NOX1, SHFL, GPX2, TMEM278, VAMP5, MX2, CD74, IRF7, MYH14, PLAAT2, OGFR, STAT2, RP11-88H1.1, CYP2S1, LGALS9, PRSS1, MOV10, BTN3A3, LGALS3BP, LAP3P2, ISG15, ACP2, SP140L,
DASS-397D15.4, XAF1, HTR3E, PSME1, NLRC5, PTPRH, SP100, ERAP1, PARP12, RP13-401N8.3, ACSL5, RNF19B, IL32, APOL3, DPP4, TRIM5, ERAP2, BST2, B2M, TRIM26, CXCL8, APOL6, TMEM54, MYD88, CASP7,
GPT2, LY6E, ZC3HAV1, IL33, AC079781.5, SESN2, PLEKHA4, IRF9, ADAR, CD2AP, ASNS, SHISA5, TAPBP, CLIC5, SLFN5, IFI30, SLC25A28, SLC12A7, KRTAP21-2, IFI27, XXBAC-BPG246D15.9, SLC43A1, HLA-DMA, RNF43, CD274,
IFNL4, SMTNL1, PIWIL4, EIF2AK2, SRC, HLA-B, HLA-DRB1, GTPBP2, TOP1, RAET1L, RMDN3, ARHGAP23, PSMA4, IL15RA, RAB20, RP11-184C23.1, TFPI2, ESM1, FBXO6, LMO7, CMTR1, GIPC2, TRIB1, AL355480.1, USH1C,
ALPK3, LCE5A, RALB, PARP10, TRIB3, HOXA10-HOXA9, BTN2A1, PVR, AC009480.4, RPS17P11, TRIM22, CTD-2012J19.2, GRINA, SOCS1, SP6, PATL1, RP11-407N17.3, BAK1, FOXA3, TNFAIP6, TOR4A, NEUROG3, AC011816.1, PLA1A, RNF213,
CALCOCO2, LGALS13, ABCD1, AMY1C, SPATS2L, OR2I1, IL6, SBK3, IL12A, CXCL3, RP11-1217F2.20, GRB10, FOXF1, CIITA, RP11-351O2.2, RP11-404P21.8, RP11-730A19.9, KRTAP13-2, HIRA, RPL37P1, GREM1, ADM2, ANXA4, EPS8L1, STK39,
BTN2A2, GSTK1, RHBDF2, GSDMD, AC009950.1, SQOR, FOXQ1, CEBPG, LPIN2, MMP25, ATG13, CEACAM1, HLA-DRA, FAM149A, RFFL, RP11-298A10.2, NUCB1, TYMP, HLA-DPA1, TNFSF10, HLA-A, TMSB10P2, RELB, IFITM2, PRR13

Transcription factor: BATF2 (basic leucine zipper ATF-like transcription factor 2)
